Organism: Saccharomyces cerevisiae S288C
Source: Gene Ontology annotations
Aspect: cellular component
Evidence codes: HDA high-throughput direct assay; IBA biological aspect of ancestor; IC inferred by curator; IDA direct assay; IEA electronic annotation; IMP mutant phenotype; IPI physical interaction; ISM sequence model; NAS non-traceable author statement

Genes annotated directly (218):
- CDC42: located in, IDA PMID:11598008; IDA PMID:12455994; HDA PMID:26928762
- VMA4: located in, IDA PMID:23708375; IDA PMID:23836928; HDA PMID:26928762; NAS PMID:30910982
- YCX1: located in, HDA PMID:26928762
- RHO5: located in, IDA PMID:18216266
- VPS16 (tethering complex subunit VPS16): is active in, IBA | located in, IDA PMID:10944212; IDA PMID:9362071
- MON1: is active in, IBA | located in, IDA PMID:12364329
- EGO2: located in, IDA PMID:26206314; NAS PMID:26206314
- SYG1: located in, HDA PMID:26928762
- ATG21: is active in, IBA | located in, IDA PMID:11852075; IDA PMID:15194695; HDA PMID:26928762
- ATG22: is active in, IBA | located in, IDA PMID:17021250
- YVC1: located in, IDA PMID:20035756; HDA PMID:26928762
- VMA10 (H(+)-transporting V1 sector ATPase subunit G): located in, HDA PMID:22842922; HDA PMID:26928762; NAS PMID:30910982
- SEC17: located in, HDA PMID:19001347; HDA PMID:26928762
- YBT1: is active in, IBA | located in, IDA PMID:23836928; IEA
- HSV2: located in, HDA PMID:26928762
- PMP2 (proteolipid ATPase): located in, HDA PMID:26928762
- YCF1 (ATP-binding cassette glutathione S-conjugate transporter YCF1): is active in, IBA | located in, IDA PMID:23658021; IDA PMID:23836928; HDA PMID:26928762; IDA PMID:8692889; 1 more
- SCH9: located in, IDA PMID:15466158; IDA PMID:17560372; IDA PMID:19748353; HDA PMID:22842922
- RSN1: located in, HDA PMID:19001347
- AIT1: is active in, IDA PMID:36047762 | located in, HDA PMID:26928762
- PHO91: located in, IDA PMID:17804816
- YCK3: located in, IDA PMID:14668479; HDA PMID:24390141; HDA PMID:26928762
- KTR3: located in, HDA PMID:22842922
- VMA8: is active in, IBA | located in, IDA PMID:23836928; HDA PMID:26928762; NAS PMID:30910982
- SEC9: located in, NAS PMID:16855025
- UGA4: located in, IDA PMID:14985124; HDA PMID:26928762
- TEF2: located in, IDA PMID:25561732
- FAB1 (1-phosphatidylinositol-3-phosphate 5-kinase): is active in, IBA | located in, IDA PMID:11889142; IDA PMID:9763421
- VAC8: is active in, IBA | located in, IDA PMID:12594460; IDA PMID:16301533; HDA PMID:26928762; IDA PMID:9490720; 2 more
- VPS41: located in, HDA PMID:26928762; IDA PMID:9111041
- MSB3: located in, IDA PMID:22593206
- RTC5: located in, IDA PMID:38589611
- VMA9 (H(+)-transporting V0 sector ATPase subunit e): located in, IMP PMID:14970230; NAS PMID:30910982
- RHO1: located in, IDA PMID:11598008
- VPS62 (Vps62p): located in, HDA PMID:19001347
- GTR1: is active in, IBA | located in, IDA PMID:15885099; IDA PMID:19748353; NAS PMID:26206314; HDA PMID:26928762
- VTI1: located in, HDA PMID:26928762
- VMA1: is active in, IBA | located in, IDA PMID:18632794; HDA PMID:26928762; NAS PMID:30910982; IDA PMID:7775427; 1 more
- AKR2: located in, HDA PMID:19001347
- KRE2: located in, HDA PMID:26928762
- FMP42 (Fmp42p): located in, HDA PMID:26928762
- SSO1: located in, NAS PMID:16855025; IDA PMID:19502581
- VMA2: located in, IDA PMID:18048916; IDA PMID:23836928; HDA PMID:26928762; NAS PMID:30910982
- VPS68: is active in, IBA | located in, HDA PMID:14562095; IDA PMID:23708375
- YPQ2: is active in, IBA | located in, HDA PMID:14562095; IDA PMID:23169667; IDA PMID:31636363
- SNA4: is active in, IBA | located in, IDA PMID:11566881; IMP PMID:19168755; HDA PMID:26928762
- VMR1: is active in, IBA | located in, IDA PMID:20846144; IDA PMID:23658021; IEA
- YGL114W: located in, HDA PMID:19001347
- AMS1: is active in, IBA | located in, IDA PMID:3281936
- TPO1: located in, IMP PMID:11171066
- AVT1: is active in, IBA | located in, IMP PMID:11274162; IDA PMID:25747199; HDA PMID:26928762
- VAM7: located in, IDA PMID:11433291; IDA PMID:16984909; IMP PMID:16984909; HDA PMID:26928762; 1 more
- ENV7: located in, HDA PMID:14562095; HDA PMID:26928762
- YPT7: is active in, IBA | located in, IDA PMID:22593205; HDA PMID:26928762
- VOA1: located in, HDA PMID:14562095; HDA PMID:26928762; NAS PMID:30910982
- VNX1: located in, IDA PMID:20709757; HDA PMID:26928762
- VLD1: is active in, IDA PMID:29355480 | located in, ISM PMID:29355480
- RCR2 (Rcr2p): located in, HDA PMID:26928762
- VBA4: is active in, IBA | located in, HDA PMID:14562095; HDA PMID:26928762
- CCC1: is active in, IBA | located in, IDA PMID:11390404; HDA PMID:22842922; HDA PMID:26928762
- VSB1: is active in, IMP PMID:32776922; IDA PMID:33704406; IBA | located in, IEA
- ADP1: located in, HDA PMID:19001347
- VTC3: is active in, IBA | located in, IDA PMID:11102525; IDA PMID:11823419; HDA PMID:26928762
- YLR297W: located in, HDA PMID:22842922
- CVM1: located in, HDA PMID:14562095; HDA PMID:22842922
- ATG14: located in, IDA PMID:16421251
- ICY1: located in, HDA PMID:14562095
- YNL234W: located in, HDA PMID:26928762
- MYO2: located in, IDA PMID:12594460; IDA PMID:8978821
- VCX1: is active in, IBA | located in, IDA PMID:20709757; HDA PMID:26928762
- IVY1: is active in, IBA | located in, IDA PMID:12553664; IDA PMID:23836928; HDA PMID:26928762; IEA
- SLM4 (Slm4p): located in, HDA PMID:14562095; IDA PMID:15989961; IDA PMID:23708375; NAS PMID:26206314; 1 more
- TCO89: is active in, IBA | located in, HDA PMID:14562095; IDA PMID:17560372; IDA PMID:19748353; HDA PMID:26928762
- VPS60: located in, HDA PMID:14562095; IDA PMID:23708375
- CTR2: is active in, IBA | located in, IDA PMID:11523804
- MAM3: located in, HDA PMID:14562095
- SSA2: located in, IDA PMID:10745074; IEA
- VAC7: is active in, IBA | located in, HDA PMID:26928762; IDA PMID:9372916
- DPP1: located in, IDA PMID:11139591; IDA PMID:23836928; HDA PMID:26928762
- VPS15: located in, HDA PMID:26928762
- YPT10: located in, HDA PMID:26928762
- YOL075C (uncharacterized protein): is active in, IBA | located in, IDA PMID:23658021
- SSA1: located in, IDA PMID:10745074; IEA
- LSB6: is active in, IBA | located in, IDA PMID:12361950; IDA PMID:12523934; HDA PMID:26928762
- PEP3: located in, IDA PMID:10944212
- DIP5: located in, HDA PMID:22842922
- MNR2 (putative Mg(2+) transporter MNR2): is active in, IBA | located in, HDA PMID:19001347; IDA PMID:19720860; HDA PMID:26928762
- MEH1: located in, HDA PMID:14562095; IDA PMID:15885099; IDA PMID:15989961; IDA PMID:16301533; 2 more
- VMA11: located in, HDA PMID:26928762; NAS PMID:30910982
- VMA16: located in, NAS PMID:30910982
- AVT3: located in, IMP PMID:11274162; HDA PMID:26928762
- YLR001C: located in, HDA PMID:14562095
- EMP70: is active in, IBA | located in, IDA PMID:20681974
- TOR1: located in, IDA PMID:12719473; IDA PMID:18723607; IDA PMID:19748353; IDA PMID:25046117; 2 more
- TMS1 (Tms1p): located in, HDA PMID:14562095; IDA PMID:23836928; HDA PMID:26928762
- VTC1: located in, HDA PMID:26928762
- VHC1: located in, HDA PMID:19001347; HDA PMID:26928762
- IML1 (GTPase-activating protein IML1): located in, HDA PMID:14562095
- FEN2: located in, HDA PMID:22842922
- AGP2: located in, IDA PMID:10545096
- VPS35 (retromer subunit VPS35): located in, IDA PMID:22593205
- AVT6: is active in, IBA | located in, IDA PMID:20118605; HDA PMID:26928762
- YPR170W-B: located in, NAS PMID:30910982
- VMA5: located in, HDA PMID:26928762; NAS PMID:30910982
- SEC24: located in, HDA PMID:26928762
- TPO3: is active in, IBA | located in, IMP PMID:11171066
- TPO2: is active in, IBA | located in, IMP PMID:11171066
- PFA3: located in, IDA PMID:16186255
- VBA2: is active in, IBA | located in, IDA PMID:15572352; IEA
- SFH5: located in, HDA PMID:26928762
- VMA6: is active in, IBA | located in, HDA PMID:26928762; NAS PMID:30910982; IDA PMID:8509410
- MTC5: located in, HDA PMID:14562095; HDA PMID:22842922
- MNT2: located in, HDA PMID:26928762
- PIB2: is active in, IDA PMID:29698392
- YCR023C: is active in, IBA | located in, IDA PMID:12562762
- KTR1: located in, HDA PMID:22842922; HDA PMID:26928762
- SUR1: located in, HDA PMID:19001347
- FTH1: is active in, IBA | located in, IDA PMID:10608875; NAS PMID:10608875; HDA PMID:14562095; IDA PMID:23836928
- CDC55: located in, IDA PMID:12388751
- VBA1: is active in, IBA | located in, IDA PMID:15572352; HDA PMID:26928762
- TEF1: located in, IDA PMID:25561732
- VPS30: located in, HDA PMID:19001347
- FRE6: located in, IDA PMID:17553781; IDA PMID:17681937
- PHS1 (enoyl-CoA hydratase PHS1): located in, HDA PMID:14690591
- KTD1: located in, HDA PMID:19001347; HDA PMID:26928762; IDA PMID:36800387
- BPH1: located in, HDA PMID:26928762
- SMF3: is active in, IBA | located in, IDA PMID:11027260; HDA PMID:26928762
- VPH1: is active in, IBA | located in, IDA PMID:18048916; IDA PMID:18632794; HDA PMID:22842922; IDA PMID:23836928; 2 more
- DAP2: located in, IDA PMID:2647766; HDA PMID:26928762
- VAM6: is active in, IBA | located in, IDA PMID:19748353; HDA PMID:26928762; IDA PMID:9111041
- VMA3: located in, NAS PMID:30910982
- PEP12: located in, HDA PMID:26928762
- EGH1: located in, HDA PMID:26928762
- RMD1: located in, HDA PMID:26928762
- CIN10: located in, HDA PMID:26928762
- YDL199C: located in, HDA PMID:26928762
- KOG1: located in, HDA PMID:14562095; IDA PMID:16394584; IDA PMID:17560372; HDA PMID:26928762
- SNX3: located in, HDA PMID:26928762
- COT1: is active in, IBA | located in, IDA PMID:23836928; HDA PMID:26928762; IDA PMID:27881666
- SCP160: located in, HDA PMID:26928762
- ZRC1: is active in, IBA | located in, IDA PMID:23836928; HDA PMID:26928762
- GTR2: is active in, IBA | located in, IDA PMID:15989961; IDA PMID:23836928; NAS PMID:26206314; HDA PMID:26928762
- YJL163C: located in, HDA PMID:26928762
- VMA7: located in, HDA PMID:26928762; NAS PMID:30910982
- PFF1 (Pff1p): located in, HDA PMID:19001347; IDA PMID:23679341; HDA PMID:26928762
- PPN2: located in, HDA PMID:26928762
- VAM10: located in, IC PMID:12748377
- PEP8: located in, HDA PMID:22842922
- NHX1 (bifunctional K:H/Na:H antiporter NHX1): is active in, IDA PMID:20826459; IBA | located in, IDA PMID:20826459
- SMA2: located in, HDA PMID:26928762
- FRE8: located in, HDA PMID:19001347
- NYV1: located in, IDA PMID:16855025; NAS PMID:16855025; HDA PMID:26928762
- VBA3: located in, IDA PMID:15572352
- CSC1: located in, HDA PMID:19001347
- VPS73: located in, HDA PMID:26928762
- GDT1: located in, HDA PMID:22842922
- SNA2: is active in, IBA | located in, IDA PMID:20406419; HDA PMID:26928762
- HES1: located in, HDA PMID:26928762
- NFT1: is active in, IBA | located in, IDA PMID:23658021; IEA
- YNL115C: located in, HDA PMID:26928762
- COS1: located in, HDA PMID:22842922
- YDC1: located in, HDA PMID:22842922
- VTC2: is active in, IBA | located in, IDA PMID:11823419; HDA PMID:26928762
- ATG8: is active in, IBA | located in, IDA PMID:10837468; IPI with NYV1 PMID:10837468
- VPS34: located in, IDA PMID:16421251; HDA PMID:19001347
- EMP47: located in, HDA PMID:14562095
- VAC14: is active in, IBA | located in, IDA PMID:11889142; IDA PMID:14528018; IDA PMID:23708375
- VPS38: located in, HDA PMID:19001347
- PHO8: is active in, IBA | located in, IDA PMID:2676517; HDA PMID:26928762
- VAM3: located in, HDA PMID:26928762; IDA PMID:9202390
- ATG18: is active in, IBA | located in, IDA PMID:15103325; HDA PMID:22842922; HDA PMID:26928762
- MCH1: is active in, IBA | located in, HDA PMID:19001347; IDA PMID:23708375; HDA PMID:26928762
- FCY2: located in, HDA PMID:22842922
- YPQ1: is active in, IBA | located in, HDA PMID:14562095; HDA PMID:22842922; IDA PMID:23169667; IDA PMID:25229858; 1 more
- PER1: located in, IDA PMID:9560393
- FAT1 (long-chain fatty acid transporter FAT1): located in, HDA PMID:26928762
- YPL162C: located in, HDA PMID:14562095
- PPN1: located in, IDA PMID:11566881; IMP PMID:11566881
- FIG4 (phosphatidylinositol-3,5-bisphosphate 5-phosphatase): located in, IDA PMID:14528018
- VAC17: located in, IDA PMID:12594460
- YML018C: located in, HDA PMID:14562095; HDA PMID:22842922; HDA PMID:26928762
- PIN2: located in, HDA PMID:26928762
- TFS1: located in, IDA PMID:17317927
- PEP5: located in, IDA PMID:10944212
- VTC5: is active in, IBA | located in, HDA PMID:22842922; IDA PMID:27587415
- TOR2 (phosphatidylinositol kinase-related protein kinase TOR2): located in, IDA PMID:8846782; IEA
- AVT4: located in, IMP PMID:11274162
- VPS1: located in, IDA PMID:15550248
- UIP3: located in, HDA PMID:26928762
- INP54: located in, HDA PMID:26928762
- YPT52: located in, HDA PMID:26928762
- YPK9: located in, HDA PMID:19001347; IDA PMID:19182805
- RTC2: is active in, IBA | located in, IDA PMID:23169667; IEA
- VVS1: located in, HDA PMID:14562095; IDA PMID:23708375; HDA PMID:26928762
- TPO4: located in, IMP PMID:11171066
- BPT1: is active in, IBA | located in, IDA PMID:12455987; IDA PMID:23658021; IEA
- FUN26: is active in, IBA | located in, HDA PMID:19001347; IDA PMID:21349851; HDA PMID:26928762
- YKT6: located in, IDA PMID:40049413
- BSD2: located in, IDA PMID:14988731
- UBC13: located in, IDA PMID:32265276
- TAG1: is active in, IDA PMID:33536246 | located in, HDA PMID:19001347; HDA PMID:26928762; IEA
- VMA13: is active in, IBA | located in, IDA PMID:23708375; HDA PMID:26928762; NAS PMID:30910982
- ZRT3: is active in, IBA | located in, IDA PMID:10856230
- MCH4: located in, IDA PMID:11536335
- YJR124C: located in, HDA PMID:19001347; HDA PMID:26928762
- ERV2: located in, HDA PMID:26928762
- VTC4: is active in, IBA | located in, HDA PMID:26928762
- VPS33: located in, IPI with VAM6 PMID:10944212; IPI with VPS41 PMID:10944212; IDA PMID:9624182
- PIB1: located in, IDA PMID:11526110
- COS4: located in, HDA PMID:22842922
- MMS2: located in, IDA PMID:32265276
- TMN2: is active in, IBA | located in, IDA PMID:20681974
- FET5: is active in, IBA | located in, IDA PMID:10608875; NAS PMID:10608875; IDA PMID:23836928; HDA PMID:24390141
- NCR1: located in, HDA PMID:14562095; IDA PMID:16138904
- YNR061C: located in, HDA PMID:22842922
- OPY2: located in, HDA PMID:22842922
- PMC1: located in, IDA PMID:24124599; HDA PMID:26928762; IDA PMID:7507493
- ITR1: located in, HDA PMID:22842922

Genes annotated directly: is active in, IBA (7):
AVT5, AVT7, GMC1, SNA3, STV1, VPS3, YMR155W

Complexes and other annotated entities (7):
- MYO2-VAC17-VAC8 transport complex: located in, IDA PMID:12594460
- Vacuolar proton translocating ATPase complex, vacuole variant: located in, NAS PMID:30910982
- EGO complex: located in, NAS PMID:26206314
- MON1-CCZ1 guanyl-nucleotide exchange factor complex: located in, IDA PMID:12364329
- Vacuolar SNARE complex SSO1-SEC9-NYV1: located in, NAS PMID:16855025
- PAS complex: located in, IDA PMID:19037259
- FET5-FTH1 high affinity iron exporter complex: located in, NAS PMID:10608875

GO term: fungal-type vacuole membrane
The lipid bilayer surrounding a vacuole, the shape of which correlates with cell cycle phase. The membrane separates its contents from the cytoplasm of the cell. An example of this structure is found in Saccharomyces cerevisiae.
Identifier: GO:0000329
Synonyms: membrane of vacuole with cell cycle-correlated morphology
Parent terms: is a lytic vacuole membrane; part of fungal-type vacuole
